# cargo receptor complex

Organism: Mus musculus
Source: Gene Ontology annotations
Aspect: cellular component
Evidence codes: IEA electronic annotation; ISO sequence orthology

Any protein complex that is part of a membrane and which functions as a cargo receptor.

Genes annotated directly (2):
- Mcfd2 (multiple coagulation factor deficiency 2): part of, IEA; ISO
- Lman1 (lectin, mannose-binding, 1): part of, IEA; ISO

Further genes annotated to more specific terms (2):
- Ergic2 (ERGIC and golgi 2)
- Ergic3 (ERGIC and golgi 3)

Identifier: GO:0062137
Parent terms: is a membrane protein complex
Child terms with annotated genes: retrograde cargo receptor complex, Golgi to ER (2)
